Organism: Homo sapiens
Source: Harmonizome dataset Pathway Commons Protein-Protein Interactions
Set type: interacting protein
Association: protein-protein associations from low-throughput or high-throughput protein-protein interaction data
Measurement: association by data aggregation

Genes (8):
RPAIN, GSTA2, BAG3, YWHAE, LSM3, APP, PPP2CB, ST3GAL1

Gene list: GSTA1
glutathione S-transferase alpha 1. Cytosolic and membrane-bound forms of glutathione S-transferase are encoded by two distinct supergene families. These enzymes function in the detoxification of electrophilic compounds, including carcinogens, therapeutic drugs, environmental toxins and products of oxidative stress, by conjugation with glutathione. The genes encoding these enzymes are known to be highly polymorphic. These genetic variations can change an individual's susceptibility to carcinogens and toxins as well as affect the toxicity and efficacy of some drugs. At present, eight distinct classes of the soluble cytoplasmic mammalian glutathione S-transferases have been identified: alpha, kappa, mu, omega, pi, sigma, theta and zeta. This gene encodes a glutathione S-tranferase belonging to the alpha class. The alpha class genes, located in a cluster mapped to chromosome 6, are the most abundantly expressed glutathione S-transferases in liver. In addition to metabolizing bilirubin and certain anti-cancer drugs in the liver, the alpha class of these enzymes exhibit glutathione peroxidase activity thereby protecting the cells from reactive oxygen species and the products of peroxidation. [provided by RefSeq, Jul 2008] (NCBI Entrez Gene Database, 2938)
Link: http://www.ncbi.nlm.nih.gov/gene/2938
